Organism: Mus musculus
Source: CellMarker 2.0
Tissue: Muscle
Condition: normal

Marker genes (4):
- Chil3 (chitinase-like 3): reported as Chi3l3, Ym1; experiment (PMID 32127460)
- Il10 (interleukin 10): experiment (PMID 32127460)
- Retnla (resistin like alpha): experiment (PMID 32127460)
- Tgfb1 (transforming growth factor, beta 1): reported as Tgfb; experiment (PMID 32127460)

Cell type: M2-like Macrophage, Muscle
Papers: Modulation of Monocyte-Driven Myositis in Alphavirus Infection Reveals a Role for CX 3 CR1 + Macrophages in Tissue Repair. mBio 2020 (PMID 32127460)
